# RP11-159D12.9

Organism: Homo sapiens
Source: miEAA, NPInter precursor

microRNAs (2):
- hsa-mir-6838
- hsa-mir-29c
